Organism: Homo sapiens
Source: Harmonizome dataset COSMIC Cell Line Gene CNV Profiles
Set type: cell line
Association: gene-cell line associations by copy number variation of gene across cell lines
Measurement: copy number variation by microarray

High copy number (151):
PSMD14, TANK, NID2, PTGDR, TXNDC16, GPR137C, PTGER2, FERMT2, FRMD6-AS1, GNPNAT1, BMP4, TMX1, LINC00640, RTRAF, MIR5580, GNG2, FRMD6-AS2, STYX, FRMD6, TRIM9, SPAM1, IQUB, HYAL4, WASL, POT1,
TMEM229A, HYAL6P, LOC154872, TAS2R16, ASB15, NDUFA5, LMOD2, SLC13A1, PTPRZ1, GPR37, FEZF1-AS1, FEZF1, CADPS2, TRIM33, RNF133, RNF148, SIKE1, KANSL1-AS1, BCAS2, FAM3C, WNT16, AMPD1, SYCP1, DENND2C, KANSL1,
CSDE1, NRAS, PPP1R3A, LSMEM1, GPR85, TMEM168, CPED1, SAMTOR, TSPAN12, MIR3666, ING3, EIF3IP1, ZNF277, MDFIC, IFRD1, FOXP2, MIA2, SEC23A, PNN, KCND2, TRAPPC6B, GEMIN2, LINC00639, PSMA6, SSTR1,
CLEC14A, PPP2R3C, PRORP, MIR4503, FOXA1, ANKRD7, NFKBIA, NAA38, INSM2, TFEC, RALGAPA1, LINC00609, TES, BRMS1L, TTC6, PTCSC3, NKX2-8, MIPOL1, SLC25A21-AS1, CAV2, NKX2-1, PAX9, CTTNBP2, ST7-OT3, ASZ1,
WNT2, CFTR, MBIP, SFTA3, ST7-AS2, CAV1, ST7, ST7-OT4, ST7-AS1, CAPZA2, SLC25A21, MET, DPPA3, ZPBP2, PNMT, TCAP, ERBB2, PGAP3, MIR4728, GRB7, MIEN1, IKZF3, SNORA25, ELAVL2, RBMS1,
MIR4785, ERO1A, PSMC6, DDHD1, AASS, LRRN3, PCAT1, IMMP2L, ARL17A, DOCK4, FBXO33, LOC100288846, MIR1206, MIR1208, MIR1205, MIR1207, LINC02912, POU5F1B, IGHG1, IGHE, IGHD, ADAM6, FAM30A, LINC00226, MIR1204,
PVT1

Low copy number (6):
LINC01148, MIR603, KIAA1217, LOC100506422, TUSC1, BTNL3

Set: NCI-H2170
